Relations of Homo sapiens RCHY1 in curated interaction databases, through Pathway Commons

RCHY1 interacts with ABCF1 (BioGRID) [PMID 34091597]; ABCF2 (BioGRID) [PMID 34091597]; ADAMTSL4 (IntAct/BioGRID) [PMID 25416956]; AIFM1 (BioGRID) [PMID 34091597]; AIG1 (IntAct/BioGRID) [PMID 21622095, 21988832]; AKT2 (BioGRID) [PMID 33961781]; ALAS1 (IntAct/BioGRID) [PMID 28514442, 33961781]; AMOT (BioGRID) [PMID 34091597]; ANGPTL8 (IntAct/BioGRID) [PMID 21988832]; ANP32B (BioGRID) [PMID 34091597]; AOX1 (BioGRID) [PMID 21988832]; APP (BioGRID) [PMID 34091597]; AR (BioGRID/HPRD) [PMID 12200228, 16914734, 17721809, 27903893]; ARF4 (IntAct/BioGRID) [PMID 21988832]; ATF1 (BioGRID) [PMID 34091597]; ATN1 (IntAct/BioGRID/HPRD) [PMID 16713569]; ATP1A1 (BioGRID) [PMID 34091597]; ATP2A2 (BioGRID) [PMID 34091597]; ATP5F1B (BioGRID) [PMID 34091597]; AXIN1 (BioGRID) [PMID 19731416]; BIRC3 (BioGRID) [PMID 21988832]; BRAP (BioGRID) [PMID 35831314]; BRCA1 (BioGRID) [PMID 26831064]; BRIX1 (BioGRID) [PMID 34091597]; CALM1 (BioGRID) [PMID 17568776].
RCHY1 interacts with CALM2 (IntAct/BioGRID) [PMID 17568776]; CALM3 (BioGRID) [PMID 17568776]; CALU (BioGRID) [PMID 34091597]; CAMK2A (IntAct/BioGRID) [PMID 17568776]; CAMK2D (IntAct/BioGRID) [PMID 27519799]; CAMK2G (BioGRID) [PMID 17568776]; CCDC50 (BioGRID) [PMID 33961781]; CDC16 (BioGRID) [PMID 34091597]; CDC27 (BioGRID) [PMID 34091597]; CDK6 (BioGRID) [PMID 26186194, 33961781]; CDK9 (BioGRID) [PMID 23603988]; CDKN1B (BioGRID) [PMID 18006823, 21236467]; CHD4 (BioGRID) [PMID 34091597]; CHD8 (BioGRID) [PMID 21988832]; CHEK2 (BioGRID) [PMID 23449389]; COP1 (BioGRID) [PMID 20333547]; COPE (BioGRID) [PMID 17721809]; COX6C (BioGRID) [PMID 21988832]; CREB5 (IntAct/BioGRID) [PMID 32296183]; CUL7 (BioGRID) [PMID 34091597]; CYBA (BioGRID) [PMID 21988832]; DAP3 (BioGRID) [PMID 34091597]; DAPK1 (IntAct/BioGRID) [PMID 29513927]; DCAF1 (BioGRID) [PMID 34091597]; DCUN1D1 (BioGRID) [PMID 35831314].
RCHY1 interacts with DCUN1D5 (IntAct/BioGRID) [PMID 21988832]; DDB1 (BioGRID) [PMID 34091597]; DDX1 (BioGRID) [PMID 34091597]; DDX17 (BioGRID) [PMID 34091597]; DDX46 (BioGRID) [PMID 34091597]; DDX5 (BioGRID) [PMID 34091597]; DHX15 (BioGRID) [PMID 34091597]; DHX30 (BioGRID) [PMID 34091597]; DHX9 (BioGRID) [PMID 34091597]; DICER1 (BioGRID) [PMID 34091597]; DMWD (IntAct) [PMID 32814053]; DNAJA1 (BioGRID) [PMID 34091597]; DNAJA2 (BioGRID) [PMID 34091597]; DNAJC17 (BioGRID) [PMID 33961781]; EFTUD2 (BioGRID) [PMID 34091597]; ELAVL1 (BioGRID) [PMID 34091597]; EMD (BioGRID) [PMID 34091597]; EWSR1 (BioGRID) [PMID 34091597]; F7 (BioGRID) [PMID 21988832]; FADS6 (BioGRID) [PMID 21988832]; FBXO4 (BioGRID) [PMID 35831314]; FTSJ3 (BioGRID) [PMID 34091597]; FUS (BioGRID) [PMID 34091597]; GFI1B (IntAct/BioGRID/HPRD) [PMID 16713569]; GNL3 (BioGRID) [PMID 34091597].
RCHY1 interacts with GORAB (BIND/IntAct/BioGRID/HPRD) [PMID 15781263, 20452352, 21988832]; GRN (IntAct) [PMID 32814053]; GRPEL1 (BioGRID) [PMID 34091597]; GSPT2 (BioGRID) [PMID 35831314]; GTF2I (BioGRID) [PMID 34091597]; GTF3C1 (BioGRID) [PMID 34091597]; GTPBP4 (BioGRID) [PMID 34091597]; H2AC11 (BioGRID) [PMID 34091597]; H2AC13 (BioGRID) [PMID 34091597]; H2AC15 (BioGRID) [PMID 34091597]; H2AC16 (BioGRID) [PMID 34091597]; H2AC17 (BioGRID) [PMID 34091597]; H3C1 (BioGRID) [PMID 34091597]; H3C10 (BioGRID) [PMID 34091597]; H3C11 (BioGRID) [PMID 34091597]; H3C12 (BioGRID) [PMID 34091597]; H3C2 (BioGRID) [PMID 34091597]; H3C3 (BioGRID) [PMID 34091597]; H3C4 (BioGRID) [PMID 34091597]; H3C6 (BioGRID) [PMID 34091597]; H3C7 (BioGRID) [PMID 34091597]; H3C8 (BioGRID) [PMID 34091597]; H4C1 (BioGRID) [PMID 34091597]; H4C11 (BioGRID) [PMID 34091597]; H4C12 (BioGRID) [PMID 34091597].
RCHY1 interacts with H4C13 (BioGRID) [PMID 34091597]; H4C14 (BioGRID) [PMID 34091597]; H4C15 (BioGRID) [PMID 34091597]; H4C16 (BioGRID) [PMID 34091597]; H4C2 (BioGRID) [PMID 34091597]; H4C3 (BioGRID) [PMID 34091597]; H4C4 (BioGRID) [PMID 34091597]; H4C5 (BioGRID) [PMID 34091597]; H4C6 (BioGRID) [PMID 34091597]; H4C8 (BioGRID) [PMID 34091597]; H4C9 (BioGRID) [PMID 34091597]; HADHA (BioGRID) [PMID 34091597]; HADHB (BioGRID) [PMID 34091597]; HDAC2 (BioGRID) [PMID 31630802]; HEXB (IntAct) [PMID 32814053]; HNRNPA0 (BioGRID) [PMID 34091597]; HNRNPA1 (BioGRID) [PMID 34091597]; HNRNPAB (BioGRID) [PMID 34091597]; HNRNPD (BioGRID) [PMID 34091597]; HNRNPF (BioGRID) [PMID 34091597]; HNRNPH1 (BioGRID) [PMID 34091597]; HNRNPK (BioGRID) [PMID 34091597]; HNRNPL (BioGRID) [PMID 34091597]; HNRNPM (BioGRID) [PMID 34091597]; HNRNPR (BioGRID) [PMID 34091597].
RCHY1 interacts with HNRNPU (BioGRID) [PMID 34091597]; HNRNPUL1 (BioGRID) [PMID 34091597]; HOXA1 (BioGRID) [PMID 26496426]; HOXA2 (BioGRID) [PMID 26496426]; HOXA3 (BioGRID) [PMID 26496426]; HOXB1 (BioGRID) [PMID 26496426]; HOXB2 (BioGRID) [PMID 26496426]; HOXB5 (BioGRID) [PMID 26496426]; HOXC11 (BioGRID) [PMID 26496426]; HOXC4 (BioGRID) [PMID 26496426]; HOXD10 (BioGRID) [PMID 26496426]; HRG (IntAct/BioGRID) [PMID 21988832]; HSD17B10 (BioGRID) [PMID 34091597]; HSPA9 (BioGRID) [PMID 34091597]; HSPD1 (BioGRID) [PMID 34091597]; HTATSF1 (BioGRID) [PMID 34091597]; ILF2 (BioGRID) [PMID 34091597]; ILF3 (BioGRID) [PMID 34091597]; ITCH (BioGRID) [PMID 33569599]; JPH3 (IntAct) [PMID 32814053]; KAT5 (BioGRID) [PMID 14701804, 18263878]; KHDRBS1 (BioGRID) [PMID 34091597]; KLHL41 (IntAct/BioGRID) [PMID 25416956, 32296183]; KRIT1 (BioGRID) [PMID 17568776]; KRT18 (BioGRID) [PMID 19282868].
RCHY1 interacts with KRT8 (BioGRID) [PMID 19282868]; KRTAP9-2 (IntAct/BioGRID) [PMID 25416956]; LAS1L (BioGRID) [PMID 34091597]; LIMS2 (IntAct/BioGRID) [PMID 25416956]; LMNB1 (BioGRID) [PMID 34091597]; LMNB2 (BioGRID) [PMID 34091597]; LYAR (BioGRID) [PMID 34091597]; MATR3 (BioGRID) [PMID 34091597]; MDM2 (BioGRID) [PMID 19483087, 20333547, 33961781]; MDM4 (BioGRID) [PMID 20333547]; MEOX2 (IntAct/BioGRID) [PMID 25416956]; MRPS15 (BioGRID) [PMID 34091597]; MRPS22 (BioGRID) [PMID 34091597]; MRPS26 (BioGRID) [PMID 34091597]; MRPS27 (BioGRID) [PMID 34091597]; MRPS7 (BioGRID) [PMID 34091597]; MRPS9 (BioGRID) [PMID 34091597]; MSH3 (BioGRID) [PMID 21988832]; MT2A (IntAct/BioGRID) [PMID 21988832]; MTHFD1 (BioGRID) [PMID 34091597]; MTREX (BioGRID) [PMID 34091597]; MYBBP1A (BioGRID) [PMID 34091597]; MYC (BioGRID) [PMID 35013218]; MYCN (BioGRID) [PMID 35013218]; NCBP1 (BioGRID) [PMID 34091597].
RCHY1 interacts with NCL (BioGRID) [PMID 34091597]; NKD2 (IntAct/BioGRID) [PMID 21988832]; NKRF (BioGRID) [PMID 34091597]; NLK (IntAct/BioGRID) [PMID 21988832]; NOC2L (BioGRID) [PMID 34091597]; NOLC1 (BioGRID) [PMID 34091597]; NOP2 (BioGRID) [PMID 34091597]; NOTCH2NLA (IntAct/BioGRID) [PMID 25416956, 31515488]; NPM1 (BioGRID) [PMID 34091597]; NT5DC2 (BioGRID) [PMID 34091597]; NUP107 (BioGRID) [PMID 34091597]; NUP133 (BioGRID) [PMID 34091597]; NUP160 (BioGRID) [PMID 34091597]; NUP205 (BioGRID) [PMID 34091597]; NUP85 (BioGRID) [PMID 34091597]; NUP93 (BioGRID) [PMID 34091597]; NUP98 (BioGRID) [PMID 34091597]; PA2G4 (BioGRID) [PMID 34091597]; PABPC1 (BioGRID) [PMID 34091597]; PARP1 (BioGRID) [PMID 34091597]; PELP1 (BioGRID) [PMID 34091597]; PGLS (BioGRID) [PMID 25416956]; PGRMC1 (BioGRID) [PMID 34091597]; PLAGL2 (BioGRID/HPRD) [PMID 17950244]; PMM1 (BioGRID) [PMID 21988832].
RCHY1 interacts with POLH (BioGRID) [PMID 20008555, 21791603]; PPP2CA (BioGRID) [PMID 34091597]; PPP2R1A (BioGRID) [PMID 34091597]; PPP6C (BioGRID) [PMID 34091597]; PPP6R1 (BioGRID) [PMID 34091597]; PPP6R3 (BioGRID) [PMID 34091597]; PRDX4 (BioGRID) [PMID 21988832]; PRPF40A (BioGRID) [PMID 34091597]; PRPF6 (BioGRID) [PMID 34091597]; PRPF8 (BioGRID) [PMID 34091597]; PTBP1 (BioGRID) [PMID 34091597]; PTCD3 (BioGRID) [PMID 34091597]; RAB11A (IntAct/BioGRID) [PMID 21988832]; RAD18 (BioGRID) [PMID 34091597]; RAD21 (BioGRID) [PMID 34091597]; RANBP2 (BioGRID) [PMID 34091597]; RANGAP1 (BioGRID) [PMID 34091597]; RARA (BioGRID) [PMID 34091597]; RBM14 (BioGRID) [PMID 34091597]; RBM25 (BioGRID) [PMID 34091597]; RBM38 (BioGRID) [PMID 21988832]; RBM39 (BioGRID) [PMID 34091597]; RBMX (BioGRID) [PMID 34091597]; RCN1 (BioGRID) [PMID 34091597]; RILP (BioGRID) [PMID 21988832].
RCHY1 interacts with RNF2 (BioGRID) [PMID 24457600]; RPL10 (BioGRID) [PMID 34091597]; RPL10A (BioGRID) [PMID 34091597]; RPL11 (BioGRID) [PMID 34091597]; RPL12 (BioGRID) [PMID 34091597]; RPL13 (BioGRID) [PMID 34091597]; RPL13A (BioGRID) [PMID 34091597]; RPL14 (BioGRID) [PMID 34091597]; RPL15 (BioGRID) [PMID 34091597]; RPL17 (BioGRID) [PMID 34091597]; RPL18 (BioGRID) [PMID 34091597]; RPL18A (BioGRID) [PMID 34091597]; RPL19 (BioGRID) [PMID 34091597]; RPL23 (BioGRID) [PMID 34091597]; RPL23A (BioGRID) [PMID 34091597]; RPL24 (BioGRID) [PMID 34091597]; RPL26 (BioGRID) [PMID 34091597]; RPL27 (BioGRID) [PMID 34091597]; RPL27A (BioGRID) [PMID 34091597]; RPL28 (BioGRID) [PMID 34091597]; RPL3 (BioGRID) [PMID 34091597]; RPL30 (BioGRID) [PMID 34091597]; RPL32 (BioGRID) [PMID 34091597]; RPL34 (BioGRID) [PMID 34091597]; RPL35 (BioGRID) [PMID 34091597].
RCHY1 interacts with RPL35A (BioGRID) [PMID 34091597]; RPL36 (BioGRID) [PMID 34091597]; RPL37A (BioGRID) [PMID 34091597]; RPL4 (BioGRID) [PMID 34091597]; RPL5 (BioGRID) [PMID 34091597]; RPL6 (BioGRID) [PMID 34091597]; RPL7 (BioGRID) [PMID 34091597]; RPL7A (BioGRID) [PMID 34091597]; RPL8 (BioGRID) [PMID 34091597]; RPL9 (BioGRID) [PMID 34091597]; RPL9P7 (BioGRID) [PMID 34091597]; RPL9P8 (BioGRID) [PMID 34091597]; RPLP1 (BioGRID) [PMID 21988832, 34091597]; RPN1 (BioGRID) [PMID 34091597]; RPN2 (BioGRID) [PMID 21988832]; RPS10 (BioGRID) [PMID 34091597]; RPS11 (BioGRID) [PMID 34091597]; RPS12 (BioGRID) [PMID 34091597]; RPS13 (BioGRID) [PMID 34091597]; RPS14 (BioGRID) [PMID 34091597]; RPS15 (BioGRID) [PMID 34091597]; RPS15A (BioGRID) [PMID 34091597]; RPS16 (BioGRID) [PMID 34091597]; RPS17 (BioGRID) [PMID 34091597]; RPS18 (BioGRID) [PMID 34091597].
RCHY1 interacts with RPS19 (BioGRID) [PMID 34091597]; RPS2 (BioGRID) [PMID 34091597]; RPS21 (BioGRID) [PMID 34091597]; RPS23 (BioGRID) [PMID 34091597]; RPS24 (BioGRID) [PMID 34091597]; RPS25 (BioGRID) [PMID 34091597]; RPS27A (DIP) [PMID 19043414]; RPS3A (BioGRID) [PMID 34091597]; RPS4X (BioGRID) [PMID 34091597]; RPS5 (BioGRID) [PMID 34091597]; RPS6 (BioGRID) [PMID 34091597]; RPS7 (BioGRID) [PMID 34091597]; RPS8 (BioGRID) [PMID 34091597]; RPS9 (BioGRID) [PMID 34091597]; RPSA (BioGRID) [PMID 34091597]; RTCB (BioGRID) [PMID 34091597]; RTRAF (BioGRID) [PMID 34091597]; RUVBL1 (BioGRID) [PMID 34091597]; RUVBL2 (BioGRID) [PMID 34091597]; SART3 (BioGRID) [PMID 34091597]; SEMA4C (IntAct/BioGRID) [PMID 25416956]; SERPINA1 (BioGRID) [PMID 21988832]; SERPINA5 (IntAct/BioGRID) [PMID 21988832]; SERTAD1 (IntAct/BioGRID) [PMID 21988832]; SET (BioGRID) [PMID 34091597].
RCHY1 interacts with SF3A1 (BioGRID) [PMID 34091597]; SF3A3 (BioGRID) [PMID 34091597]; SF3B1 (BioGRID) [PMID 34091597]; SF3B2 (BioGRID) [PMID 34091597]; SF3B3 (BioGRID) [PMID 34091597]; SHCBP1 (BioGRID) [PMID 34091597]; SIRT1 (BioGRID) [PMID 34091597]; SLC25A5 (BioGRID) [PMID 34091597]; SMARCA5 (BioGRID) [PMID 34091597]; SND1 (BioGRID) [PMID 34091597]; SNRNP200 (BioGRID) [PMID 34091597]; SNRPB2 (BioGRID) [PMID 34091597]; SNRPD2 (BioGRID) [PMID 34091597]; SNRPN (BioGRID) [PMID 34091597]; SPRED1 (IntAct) [PMID 32814053]; SRPRB (BioGRID) [PMID 18344599]; SRSF1 (BioGRID) [PMID 34091597]; SRSF9 (BioGRID) [PMID 34091597]; SSR4 (BioGRID) [PMID 34091597]; SSRP1 (BioGRID) [PMID 34091597]; STAG2 (BioGRID) [PMID 34091597]; STUB1 (BioGRID) [PMID 35831314]; SUPT16H (BioGRID) [PMID 34091597]; SUPT6H (BioGRID) [PMID 34091597]; TAOK2 (IntAct/BioGRID) [PMID 24722188].
RCHY1 interacts with TCERG1 (BioGRID) [PMID 34091597]; TGIF2LX (BioGRID) [PMID 33961781]; TMBIM1 (BioGRID) [PMID 21988832]; TMEM14C (BioGRID) [PMID 21988832]; TMEM184A (BioGRID) [PMID 21988832]; TNIP2 (BioGRID) [PMID 27609421]; TOP2A (BioGRID) [PMID 34091597]; TP53 (IntAct/DIP/BioGRID/HPRD) [PMID 12654245, 17568776, 19043414, 19483087, 20452352, 21084285 and 6 more]; TP63 (BioGRID) [PMID 23235527]; TP73 (BioGRID) [PMID 21994467, 35857842]; TRIM8 (IntAct/BioGRID) [PMID 22493164]; TUBA1B (BioGRID) [PMID 34091597]; TUBB2A (BioGRID) [PMID 34091597]; TUBB2B (BioGRID) [PMID 34091597]; TUBB6 (BioGRID) [PMID 34091597]; U2AF2 (BioGRID) [PMID 34091597]; UBA52 (DIP) [PMID 19043414]; UBASH3B (IntAct/BioGRID) [PMID 25416956, 28514442, 32296183, 33961781]; UBB (DIP) [PMID 19043414]; UBC (IntAct/DIP/BioGRID) [PMID 17568776, 19043414, 20452352]; UBE2D1 (BioGRID) [PMID 24367557, 27903893]; UBE2D2 (IntAct/DIP/BioGRID) [PMID 17568776, 18006823, 18344599, 19043414, 19483087, 20452352 and 3 more]; UBE2D3 (BioGRID) [PMID 24367557]; UBE2D4 (IntAct/BioGRID) [PMID 19549727]; UBTF (BioGRID) [PMID 34091597].
RCHY1 interacts with URB1 (BioGRID) [PMID 34091597]; USP28 (BioGRID) [PMID 23449389]; USP9X (BioGRID) [PMID 34091597]; VIM (BioGRID) [PMID 34091597]; WDR74 (IntAct/BioGRID) [PMID 25416956]; XRCC6 (BioGRID) [PMID 34091597]; XRN2 (BioGRID) [PMID 34091597]; YWHAE (BioGRID) [PMID 19608861]; YY1 (BioGRID) [PMID 34091597]; ZNF160 (BioGRID) [PMID 21988832]; ZNF24 (BioGRID) [PMID 34091597]; ZNF326 (BioGRID) [PMID 34091597].